epidermis morphogenesis (GO:0048730)
Rattus norvegicus, miEAA, GO Annotations indirect mature

microRNAs (4):
- rno-miR-135a-5p
- rno-miR-146a-5p
- rno-miR-146b-5p
- rno-miR-378a-3p
